Gene set: Phox homologous domain
Species: Saccharomyces cerevisiae
Database: YeastEnrichr library InterPro Domains 2019
Set type: genes whose proteins contain a domain or belong to a family

Genes (13):
ATG20 BEM1 BEM3 MDM1 MVP1 SNX3 SNX4 SNX41 SPO14 VAM7 VPS17 VPS5 YPT35
